GO term: negative regulation of monocyte activation
Species: Canis lupus familiaris
Database: Gene Ontology annotations
Description: Any process that stops, prevents or reduces the frequency, rate or extent of monocyte activation.
Identifier: GO:0150102
Synonyms: repression of monocyte activation
Parent terms: is a negative regulation of leukocyte activation
Regulates: negatively regulates monocyte activation
Aspect: biological process
Evidence codes: IEA electronic annotation

Genes annotated directly (1):
- FN1 (fibronectin 1): involved in, IEA
